Organism: Homo sapiens
Source: Harmonizome dataset Pathway Commons Protein-Protein Interactions
Set type: interacting protein
Association: protein-protein associations from low-throughput or high-throughput protein-protein interaction data
Measurement: association by data aggregation

Genes (11):
- TAB2 (TGF-beta activated kinase 1 (MAP3K7) binding protein 2)
- TFRC (transferrin receptor)
- MAP3K7 (mitogen-activated protein kinase kinase kinase 7)
- TAF1 (TATA-box binding protein associated factor 1)
- UBC (ubiquitin C)
- HGS (hepatocyte growth factor-regulated tyrosine kinase substrate)
- HAGH (hydroxyacylglutathione hydrolase)
- BTRC (beta-transducin repeat containing E3 ubiquitin protein ligase)
- HARS2 (histidyl-tRNA synthetase 2, mitochondrial)
- MYD88 (MYD88 innate immune signal transduction adaptor)
- TAB1 (TGF-beta activated kinase 1 (MAP3K7) binding protein 1)

Set: BST2
bone marrow stromal cell antigen 2. Bone marrow stromal cells are involved in the growth and development of B-cells. The specific function of the protein encoded by the bone marrow stromal cell antigen 2 is undetermined; however, this protein may play a role in pre-B-cell growth and in rheumatoid arthritis. [provided by RefSeq, Jul 2008] (NCBI Entrez Gene Database, 684)
Link: http://www.ncbi.nlm.nih.gov/gene/684
